Organism: Rattus norvegicus
Source: Rat Genome Database Pathway Ontology annotations
Evidence codes: ISO sequence orthology

Genes annotated directly: ISO from SMPDB (59):
Abcc8, Abcc9, Adrb1, Agtr1a, Atp1a1, Atp1a2, Atp1a3, Atp1a4, Atp1b1, Atp1b2, Atp1b3, Atp1b4, Atp2a2, Cacna1c, Cacna1g, Cacna1h, Cacna2d2, Cacnb1, Calm1, Chrm2, Dlg1, Fxyd2, Hcn4, Itpr1, Kcna5,
Kcnd3, Kcne1, Kcne2, Kcnh2, Kcnip2, Kcnj11, Kcnj2, Kcnj3, Kcnj4, Kcnj5, Kcnj8, Kcnk1, Kcnq1, Mylk, Plcb1, Pln, Prkaca, Prkar1a, Ryr2, Scn5a, Slc8a1, Snta1, Sntb1, Sntb2, Tnnc1,
Tnnc2, Tnni1, Tnni2, Tnni3, Tnnt1, Tnnt2, Tnnt3, Tpm1, Tpm2

Pathway: levobunolol pharmacodynamics pathway
The pathway of levobunolol-target interaction and of the biochemical or physiological responses to drug. The drug is a non-selective antagonist of beta adrenergic used in the treatment of glaucoma. Genetic variations can cause differences in the response of the organism to the drug.
Identifier: PW:0002309
Parent terms: is a levobunolol drug pathway
